# neurotransmitter receptor transport, endosome to plasma membrane

Organism: Macaca mulatta
Source: Gene Ontology annotations
Aspect: biological process
Evidence codes: IEA electronic annotation

The directed movement of neurotransmitter receptor from the endosome to the plasma membrane in transport vesicles.

Genes annotated directly (1):
- VPS35 (VPS35 retromer complex component): involved in, IEA

Further genes annotated to more specific terms (6):
RAB11A, A0A1D5QGH4, GRIP1, GRIP2, NSG1, LRRC7

Identifier: GO:0099639
Parent terms: is a neurotransmitter receptor transport to plasma membrane; is a endosome to plasma membrane protein transport
Child terms with annotated genes: neurotransmitter receptor transport, endosome to postsynaptic membrane (6)
